polysome (GO:0005844)
Caenorhabditis elegans, WormEnrichr library GO Cellular Component AutoRIF

Set type: genes linked to the term through PubMed papers that mention both

Genes (20):
- ain-1 (ALG-1 INteracting protein)
- ain-2 (ALG-1)
- daf-12 (Nuclear hormone receptor HR3;Nuclear hormone receptor family member daf-12)
- dom-3 (Decapping nuclease dom-3)
- egl-15 (Myoblast growth factor receptor egl-15;receptor protein-tyrosine kinase)
- fem-3 (Sex-determination protein fem-3)
- gld-1 (Female germline-specific tumor suppressor gld-1)
- gld-2 (Poly(A) RNA polymerase gld-2;polynucleotide adenylyltransferase)
- gld-4 (Poly(A) RNA polymerase gld-4)
- ife-1 (Eukaryotic translation initiation factor 4E-1;eIF-4F 25 kDa subunit)
- ife-4 (Eukaryotic translation initiation factor 4E-4)
- ife-5 (Eukaryotic translation initiation factor 4E-5)
- kin-29 (Serine/threonine-protein kinase kin-29)
- lin-14 (Protein lin-14)
- mrpl-36 (Ribosomal protein)
- rab-7 (Ras-related protein Rab-7a)
- rnp-3 (RRM domain-containing protein)
- tra-2 (Sex-determining transformer protein 2)
- vab-1 (Ephrin receptor 1)
- vpr-1 (Major sperm protein)
